# detection of calcium ion

Organism: Mus musculus
Source: Gene Ontology annotations
Aspect: biological process
Evidence codes: IBA biological aspect of ancestor; IEA electronic annotation; ISO sequence orthology; ISS sequence or structural similarity

The series of events in which a calcium ion stimulus is received by a cell and converted into a molecular signal.

Genes annotated directly (7):
- Kcnmb4 (potassium large conductance calcium-activated channel, subfamily M, beta member 4): involved in, ISS; IBA; IEA; ISO
- Stim1 (stromal interaction molecule 1): involved in, ISS; ISO
- Casr (calcium-sensing receptor): involved in, ISS; IBA; ISO; IEA
- Syt1 (synaptotagmin I): involved in, ISO; IEA
- Kcnmb1 (potassium large conductance calcium-activated channel, subfamily M, beta member 1): involved in, IBA
- Ryr2 (ryanodine receptor 2, cardiac): involved in, IEA; ISO
- Calml3 (calmodulin-like 3): involved in, IBA

Genes annotated directly: involved in, IBA; IEA; ISO (5):
Calm1 Calm2 Calm3 Kcnmb2 Kcnmb3

Identifier: GO:0005513
Synonyms: Ca2+ ion detection; calcium ion detection; calcium ion sensing; detection of Ca2+ ion
Parent terms: is a detection of chemical stimulus; is a response to calcium ion
